# Etv6

Organism: Mus musculus
Source: miEAA, miRTarBase mature

microRNAs (3):
- mmu-miR-290a-5p
- mmu-miR-339-5p
- mmu-miR-292a-5p
